protein localization to centrosome
Macaca mulatta, Gene Ontology annotations

A process in which a protein is transported to, or maintained at, the centrosome.

Identifier: GO:0071539
Synonyms: protein localisation to centrosome
Parent terms: is a protein localization to microtubule organizing center
Child terms with annotated genes: protein localization to centriolar satellite (1)
Aspect: biological process
Evidence codes: IBA biological aspect of ancestor; IEA electronic annotation

Genes annotated directly (5):
- C2CD3 (C2 domain containing 3 centriole elongation regulator): involved in, IEA; IBA
- STIL (STIL centriolar assembly protein): involved in, IBA
- CCDC14 (coiled-coil domain containing 14): involved in, IBA
- CEP192 (centrosomal protein 192): involved in, IEA; IBA
- PCM1 (pericentriolar material 1): involved in, IEA; IBA

Genes annotated directly: involved in, IEA (10):
- PIBF1 (progesterone immunomodulatory binding factor 1)
- TRIM69 (tripartite motif containing 69)
- CEP350 (centrosomal protein 350)
- STK3 (serine/threonine kinase 3)
- HOOK3 (hook microtubule tethering protein 3)
- SPAG5 (sperm associated antigen 5)
- CEP131 (centrosomal protein 131)
- BBS4 (Bardet-Biedl syndrome 4)
- SNX10 (sorting nexin 10)
- CEP78 (centrosomal protein 78)

Further genes annotated to more specific terms (1):
LRRC45
